nuclear type mitochondrial complex I deficiency 20
Xenopus tropicalis, Alliance of Genome Resources disease annotations

A nuclear type mitochondrial complex I deficiency characterized by infantile onset of acute metabolic acidosis, hypertrophic cardiomyopathy, and muscle weakness associated with deficiency of mitochondrial complex I activity in muscle, liver, and fibroblasts that has material basis in homozygous or compound heterozygous mutation in the ACAD9 gene on chromosome 3q21.3.

Identifier: DOID:0112072
Synonyms: ACAD9 deficiency; ACAD9-RELATED CONDITION; ACAD9-RELATED DISORDERS; Acyl-CoA dehydrogenase 9 deficiency; deficiency of acyl-CoA dehydrogenase family, member 9; MC1DN20
Parent terms: is a autosomal recessive disease; is a nuclear type mitochondrial complex I deficiency; is a hypertrophic cardiomyopathy; is a Acidoses; is a Muscle Weakness; is a amino acid metabolic disorder
Evidence codes: IEA electronic annotation

Associated genes (1):
- acad9 (acyl-CoA dehydrogenase family member 9): implicated via orthology, IEA based on ACAD9 (Hsa), Acad9 (Mmu), Egm (Dme)
